inviable (glucitol)
Saccharomyces cerevisiae S288C, Saccharomyces Genome Database phenotype annotations

Parent terms: is a inviable

Genes whose perturbation gives this phenotype (1):
- STT4 (1-phosphatidylinositol 4-kinase STT4): null, classical genetics PMID:9346907
